Organism: Homo sapiens
Source: Enrichr library Rummagene signatures
Set type: gene sets mined from supplementary tables of open-access papers
Resource: https://rummagene.com/

Labelled up (372):
ABCC3, ADAM12, ADAMDEC1, ADGRF1, AGR2, AIM2, ALDH18A1, ANKRD22, ANLN, ARHGEF16, ARHGEF19, ASF1B, ATP10B, AURKA, B3GNT3, BACE2, BCL2L15, BIK, BIRC5, BUB1B, BUB1B-PAK6, BZW2, C2CD4A, CABYR, CCL19,
CCN4, CCNA2, CCNB1, CCNO, CD19, CD207, CD24, CD27, CD79A, CDC20, CDC45, CDC6, CDCA3, CDCA5, CDCA7, CDCA8, CDH3, CDK1, CDKN2A, CDKN3, CEACAM1, CEACAM5, CEACAM6, CEACAM7, CENPE,
CENPL, CEP55, CHI3L1, CILP2, CKAP4, CLDN2, CLDN3, CLIC6, COCH, COL10A1, COL11A1, COL1A1, COL1A2, COL3A1, COL5A1, COL5A2, COMP, CP, CRABP2, CREB3L4, CRLF1, CTHRC1, CXCL13, CXCL14, CYP24A1,
CYP27B1, DCBLD2, DDIT4L, DEPDC1, DEPDC1B, DHTKD1, DLGAP5, DNAJC12, DNAJC22, DPP4, DSG2, DSP, E2F8, EFNA4, EGF, EGLN3, EIF4EBP1, ELMO3, ENC1, ENO1, EPHB2, EPHX3, EPN3, ERO1A, ESPL1,
ESRP1, ETV4, EZH2, FAP, FBXO16, FBXO32, FCGBP, FCRL3, FCRL5, FERMT1, FHL2, FKBP11, FNDC1, FOXA3, FOXM1, FRMD5, FUT2, FUT2BP, FUT8, GALNT14, GALNT6, GALNT7, GCNT3, GFRA3, GFUS,
GINS1, GINS2, GJB2, GLB1L2, GLB1L3, GOLM1, GPR84, GPT2, GPX2, GREM1, GTSE1, H1-2, H2AC4, H2AC8, H2BC5, H4C1, H4C11, H4C12, H4C13, H4C14, H4C15, H4C16, H4C2, H4C3, H4C4,
H4C5, H4C6, H4C8, H4C9, HABP2, HES6, HHIPL2, HJURP, HMGB3, HMMR, HS6ST2, HYOU1, IGF2BP3, IGFBP3, IGFBPL1, IGFL2, IGFL3, IGFL4, IGSF9, IL4I1, INAVA, ITPKA, JPT1, KCNK5, KCNN4,
KDELR3, KIF11, KIF14, KIF15, KIF18B, KIF20A, KIF26B, KIF2C, KIF4A, KIF4B, KISS1R, KRT15, KRT18, KRT8, KRT80, KRTCAP3, LAD1, LAGE3, LAPTM4B, LCN2, LEMD1, LGSN, LMNB1, LOXL1, LRRC15,
LSR, LYPD1, MANEAL, MAP7D2, MARCKSL1, MARVELD3, MB, MCM2, MCRIP2, MDK, MELK, METTL1, MFAP2, MIF, MKI67, MMP1, MMP12, MMP13, MMP14, MMP3, MMP7, MMP9, MND1, MSI2, MUC16,
MUC20, MUC5B, MYBL2, NAXE, NCAPG, NCAPH, NECTIN4, NEK2, NME1, NME4, NMU, NPM3, NQO1, NRIP3, NUF2, NUSAP1, OCIAD2, OIP5, P2RY6, P4HB, PAFAH1B3, PAK6, PBK, PC, PCLAF,
PCP4, PCSK1N, PDIA4, PDZK1IP1, PLAAT1, PLAU, PLEK2, PLOD2, PLPP2, PLPP4, PPAT, PPP1R14B, PPP1R14D, PRC1, PRDX4, PSAT1, PSG1, PSG3, PSG4, PSG6, PSG7, PSG8, PSG9, PSMG3, PTGES,
PTGFRN, PTK6, PTPRH, PTTG1, PTTG2, PTTG3P, PYCR1, QPRT, RAB25, RAMP1, REEP6, RGS17, RHBDL2, RHOV, RNASEH2A, RNFT2, RPL39L, RRM2, S100A2, SACK1A, SACK1D, SALL4, SBK1, SCG5, SDF2L1,
SEMA4B, SEZ6L2, SFRP4, SGPP2, SHCBP1, SHMT2, SIX1, SLAMF7, SLC12A8, SLC25A13, SLC2A1, SLC35F2, SLC39A11, SLC39A4, SLC41A2, SLC67A1, SLC6A8, SLC7A11, SLC7A5, SLFN11, SLFN13, SMPDL3B, SOX4, SPAG4, SPAG5,
SPC25, SPINK1, SPP1, SRD5A1, SRD5A3, SRM, SSR4, ST14, ST6GALNAC1, STEAP1, STEAP1B, STIL, STYK1, SULF1, SUSD4, SYNGR3, THBS2, THY1, TIMP1, TK1, TLCD1, TMEM45B, TMEM92, TMPRSS4, TNFRSF21,
TOP2A, TOX3, TPX2, TRIM59, TRIP13, TTK, TUBB2B, TYMS, UBE2C, UBE2T, UGT8, UHRF1, UMODL1, UNC5CL, VPREB3, VSTM2L, VTCN1, WFDC3, XDH, XKRX, ZDHHC9, ZWINT

Gene set: PMC8211349-CAC2-41-492-s001.xlsx-Table S5-Supplementary Table 5 Significantly Up-Regulated Genes In LUAD
Study: PMC8211349
